Organism: Mus musculus
Source: MSigDB 2026.2.Mm, GO molecular function

Members (163):
Phc2, Mbtd1, Rnf20, Fh1, Kdm1b, Chd1, Nasp, Ctsj, Smarcc2, Kdm5a, Pih1d1, Glyr1, Baz2a, Npm1, Hpf1, Chd2, Npm3, Hat1, Daxx, Scml4, Hdac2, Ncapd3, Zfp689, Hira, H2bc1,
Ncl, H2al2a, Cts8, Nap1l1, Set, Sart3, Ctcfl, Nap1l3, BC051665, Pkn1, Nap1l4, Aplf, Smarca2, Usp49, Apbb1, Ptms, Ezh2, Anp32b, Rcc1, Stpg4, Asf1b, Pwwp2a, Atrx, Smarca5, Smarcc1,
Morc2a, Dnajc9, Npm2, Mllt10, Sphk2, Prkcb, Tspyl1, Hjurp, Nap1l2, Phc1, Zzef1, Yeats2, Dek, Vrk1, Sap30l, Cts3, H2ax, Dnajc2, Uhrf2, L3mbtl2, Vps72, Anp32a, L3mbtl3, Parp9, Tonsl,
Smarca4, Prmt7, Tspyl2, Chd6, Yeats4, Sfmbt2, Grwd1, Ctsm, Phc3, Anp32e, Ssrp1, Srcap, Sbno1, Uhrf1, Usp3, Bcas3, Znhit1, Usp51, Samd11, Atad2, Tbl1xr1, Rsf1, Samd7, Tnks, Ezh1,
Ctsl, L3mbtl1, Pygo2, Ipo7, Mllt3, Brd7, Ino80, Usp16, Baz1b, Jak2, Tspyl4, Rnf8, Phf6, Phf14, Stat1, H1f9, Mysm1, Ncapd2, Sbno2, Sirt1, Kdm5b, Chd5, Rbbp4, Ager, Tbl1x,
Supt6, Atad2b, Hinfp, Uimc1, Coprs, Tspyl5, Zzz3, Asf1a, Prmt6, Wrap53, Spty2d1, Gk, Kmt5c, Chd3, Noc2l, Mcm3ap, Mllt6, Dtx3l, Snca, L3mbtl4, Rag1, Rbbp7, Chd4, Scml2, Aire,
Rnf168, Rbbp5, Mcm2, Hdac4, Brdt, Ptma, Chd8, Chd7, Wdtc1, Scmh1, Ipo9, Nbn, Sfmbt1

Gene list: GOMF_HISTONE_BINDING
histone binding
Exact source: GO:0042393
